Organism: Macaca mulatta
Source: Gene Ontology annotations
Aspect: molecular function
Evidence codes: IEA electronic annotation

Genes annotated directly (2):
- BCL2 (BCL2 apoptosis regulator): enables, IEA
- NEDD4 (NEDD4 E3 ubiquitin protein ligase): enables, IEA

Further genes annotated to more specific terms (28):
- A0A5F8AHW3
- CFTR (CF transmembrane conductance regulator)
- COMMD1 (copper metabolism domain containing 1)
- FKBP1B (FKBP prolyl isomerase 1B)
- GSTM4 (glutathione S-transferase mu 4)
- ITPR1 (inositol 1,4,5-trisphosphate receptor type 1)
- LAMP1 (lysosomal associated membrane protein 1)
- LAMP2 (lysosomal associated membrane protein 2)
- LOC100425888
- MCUB (mitochondrial calcium uniporter dominant negative subunit beta)
- MICU1 (mitochondrial calcium uptake 1)
- NEDD4L (NEDD4 like E3 ubiquitin protein ligase)
- PACSIN3 (protein kinase C and casein kinase substrate in neurons 3)
- PCSK9 (proprotein convertase subtilisin/kexin type 9)
- PHPT1 (phosphohistidine phosphatase 1)
- SCN1B
- SCN3B
- SLC30A1 (solute carrier family 30 member 1)
- STOM (stomatin)
- STOML1 (stomatin like 1)
- STOML3 (stomatin like 3)
- STX1A (syntaxin 1A)
- WNK1 (WNK lysine deficient protein kinase 1)
- WNK2 (WNK lysine deficient protein kinase 2)
- WNK3 (WNK lysine deficient protein kinase 3)
- WNK4 (WNK lysine deficient protein kinase 4)
- WWP2 (WW domain containing E3 ubiquitin protein ligase 2)
- YWHAE (tyrosine 3-monooxygenase/tryptophan 5-monooxygenase activation protein epsilon)

GO term: channel inhibitor activity
Binds to and stops, prevents, or reduces the activity of a channel.
Identifier: GO:0016248
Parent terms: is a channel regulator activity; is a transporter inhibitor activity
Child terms with annotated genes: ion channel inhibitor activity (29)
